abnormal seminal vesicle morphology
Mus musculus, Mouse Genome Informatics, Mammalian Phenotype annotations of single-gene genotypes

any structural anomaly of either of the paired sac-like glandular structures situated posterolateral to the urinary bladder in the male and functioning as part of the reproductive system; each sac is pyramidal in shape and convoluted in appearance and at the anterior extremity becomes constricted into a narrow straight duct that joins the ipsilateral vas deferens to form the ejaculatory duct; seminal vesicles secrete seminal fluid and nourish and promote the movement of spermatozoa through the urethra

Identifier: MP:0002059
Synonyms: abnormal gonecyst morphology; abnormal seminal gland morphology; abnormal seminal vesicles morphology
Parent terms: is a abnormal internal male genitalia morphology; is a abnormal male accessory sex gland morphology
Child terms with annotated genes: herniated seminal vesicle (1); absent seminal vesicle (15); abnormal seminal vesicle size (151); abnormal seminal vesicle development (9); dilated seminal vesicle (4); squamous metaplasia of seminal vesicles (1); abnormal seminal vesicle epithelium morphology (5); abnormal seminal vesicle fluid composition (2); abnormal seminal vesicle muscle layer morphology (1)

Genes whose perturbation gives this phenotype (188):
- Abce1: Abce1<tm1.1(KOMP)Vlcg>/Abce1<+>
- Abi2: Abi2<tm1b(EUCOMM)Wtsi>/Abi2<tm1b(EUCOMM)Wtsi>
- Agpat5: Agpat5<em1(IMPC)Ccpcz>/Agpat5<em1(IMPC)Ccpcz>
- Ak4: Ak4<em1(IMPC)Kmpc>/Ak4<em1(IMPC)Kmpc>
- Alad: Alad<em1(IMPC)Tcp>/Alad<+>
- Amelx: Amelx<em1(IMPC)Ccpcz>/Y
- Ate1: Ate1<em1(IMPC)Ccpcz>/Ate1<+>
- Atp2c2: Atp2c2<em1(IMPC)Tcp>/Atp2c2<em1(IMPC)Tcp>
- Atp6v0d1: Atp6v0d1<tm1b(EUCOMM)Hmgu>/Atp6v0d1<+>
- Bloc1s5: Bloc1s5<em1(IMPC)Tcp>/Bloc1s5<em1(IMPC)Tcp>
- Bmpr1b: Bmpr1b<em1(IMPC)Mbp>/Bmpr1b<em1(IMPC)Mbp>
- Bnc1: Bnc1<em1(IMPC)H>/Bnc1<em1(IMPC)H>
- Brd9: Brd9<em1(IMPC)Tcp>/Brd9<+>
- Brwd1: Brwd1<em1(IMPC)Tcp>/Brwd1<em1(IMPC)Tcp>
- Btbd7: Btbd7<em1(IMPC)Ccpcz>/Btbd7<em1(IMPC)Ccpcz>
- Btbd8: Btbd8<em1(IMPC)Ccpcz>/Btbd8<em1(IMPC)Ccpcz>
- Cacna2d2 (calcium channel, voltage-dependent, alpha 2/delta subunit 2): Cacna2d2<em1(IMPC)Mbp>/Cacna2d2<em1(IMPC)Mbp>
- Cactin: Cactin<em1(IMPC)Ccpcz>/Cactin<+>
- Cav3 (caveolin 3): Cav3<em1(IMPC)Kmpc>/Cav3<em1(IMPC)Kmpc>
- Cd209c: Cd209c<em1(IMPC)Ccpcz>/Cd209c<em1(IMPC)Ccpcz>
- Cd27: Cd27<em1(IMPC)Ccpcz>/Cd27<em1(IMPC)Ccpcz>
- Cd83 (CD83 antigen): Cd83<tm1b(KOMP)Wtsi>/Cd83<tm1b(KOMP)Wtsi>
- Ces1c: Ces1c<em1(IMPC)Ccpcz>/Ces1c<em1(IMPC)Ccpcz>
- Cluh: Cluh<em1(IMPC)Ccpcz>/Cluh<+>
- Coa6: Coa6<em1(IMPC)Ccpcz>/Coa6<+>
- Col9a3: Col9a3<em1(IMPC)Tcp>/Col9a3<em1(IMPC)Tcp>
- Cpeb4: Cpeb4<tm1b(EUCOMM)Wtsi>/Cpeb4<+>
- Crx: Crx<em1(IMPC)Ccpcz>/Crx<em1(IMPC)Ccpcz>
- Cyp2b9: Cyp2b9<em1(IMPC)Hmgu>/Cyp2b9<em1(IMPC)Hmgu>
- Dach2: Dach2<em1(IMPC)Ccpcz>/Dach2<em1(IMPC)Ccpcz>
- Dennd5b (DENN domain containing 5B): Dennd5b<em1(IMPC)Tcp>/Dennd5b<em1(IMPC)Tcp>
- Dnah2: Dnah2<em1(IMPC)Tcp>/Dnah2<em1(IMPC)Tcp>
- Dpf2: Dpf2<tm1b(EUCOMM)Hmgu>/Dpf2<+>
- Dpy19l1 (dpy-19 like C-mannosyltransferase 1): Dpy19l1<em1(IMPC)Mbp>/Dpy19l1<em1(IMPC)Mbp>
- Drgx: Drgx<em1(IMPC)Mbp>/Drgx<+>
- Dym: Dym<em1(IMPC)Tcp>/Dym<em1(IMPC)Tcp>
- Dync1li1: Dync1li1<em1(IMPC)Tcp>/Dync1li1<+>; Dync1li1<em1(IMPC)Tcp>/Dync1li1<em1(IMPC)Tcp>
- Ecscr: Ecscr<tm1.1(KOMP)Vlcg>/Ecscr<tm1.1(KOMP)Vlcg>
- Emd: Emd<em1(IMPC)Kmpc>/Y
- Emsy: Emsy<em1(IMPC)Ccpcz>/Emsy<+>
- Entr1: Entr1<em1(IMPC)Mbp>/Entr1<em1(IMPC)Mbp>
- Ergic2: Ergic2<em1(IMPC)Hmgu>/Ergic2<+>
- Erlin1: Erlin1<em1(IMPC)Tcp>/Erlin1<em1(IMPC)Tcp>
- Fam53a: Fam53a<em1(IMPC)Ccpcz>/Fam53a<em1(IMPC)Ccpcz>
- Fbxw18: Fbxw18<em1(IMPC)Ccpcz>/Fbxw18<+>
- Fcgbp: Fcgbp<tm1b(EUCOMM)Wtsi>/Fcgbp<tm1b(EUCOMM)Wtsi>
- Fer: Fer<em1(IMPC)Tcp>/Fer<+>
- Fgd3: Fgd3<em1(IMPC)Ccpcz>/Fgd3<em1(IMPC)Ccpcz>
- Fgf20: Fgf20<em1(IMPC)Ccpcz>/Fgf20<em1(IMPC)Ccpcz>
- Fgfr2: Fgfr2<svs>/Fgfr2<svs> PMID:12666202; Fgfr2<svs>/Fgfr2<svs> PMID:3181757
- Fhip1b: Fhip1b<em1(IMPC)Tcp>/Fhip1b<em1(IMPC)Tcp>
- Fkbp4: Fkbp4<tm1Dvds>/Fkbp4<tm1Dvds> PMID:15831525
- Foxr1: Foxr1<em1(IMPC)Tcp>/Foxr1<+>
- Fut1: Fut1<tm1b(KOMP)Wtsi>/Fut1<tm1b(KOMP)Wtsi>
- Garin1a: Garin1a<em1(IMPC)Ccpcz>/Garin1a<em1(IMPC)Ccpcz>
- Gars1: Gars1<em1(IMPC)Tcp>/Gars1<+>
- Gdf7: Gdf7<tm1Kng>/Gdf7<tm1Kng> PMID:11356025
- Gp2: Gp2<em1(IMPC)Mbp>/Gp2<em1(IMPC)Mbp>
- Gpatch4: Gpatch4<em1(IMPC)Ccpcz>/Gpatch4<em1(IMPC)Ccpcz>
- Gpbp1 (GC-rich promoter binding protein 1): Gpbp1<tm1b(EUCOMM)Wtsi>/Gpbp1<+>
- Gpr155: Gpr155<em1(IMPC)Mbp>/Gpr155<em1(IMPC)Mbp>
- Hoxa13: Hoxa13<Hd>/Hoxa13<+> PMID:10210434
- Hoxd13: Hoxd13<spdh>/Hoxd13<spdh> PMID:9580668
- Hsd17b4: Hsd17b4<em1(IMPC)Tcp>/Hsd17b4<+>
- Ik: Ik<em2(IMPC)Kmpc>/Ik<+>
- Ino80: Ino80<tm1a(EUCOMM)Hmgu>/Ino80<+>
- Irag1: Irag1<em1(IMPC)Ccpcz>/Irag1<em1(IMPC)Ccpcz>
- Irak4: Irak4<em1(IMPC)Ccpcz>/Irak4<em1(IMPC)Ccpcz>
- Irx6: Irx6<tm1b(KOMP)Mbp>/Irx6<tm1b(KOMP)Mbp>
- Itgbl1 (integrin, beta-like 1): Itgbl1<em1(IMPC)Kmpc>/Itgbl1<em1(IMPC)Kmpc>
- Jade2: Jade2<em1(IMPC)Tcp>/Jade2<em1(IMPC)Tcp>
- Kbtbd11: Kbtbd11<em1(IMPC)Wtsi>/Kbtbd11<em1(IMPC)Wtsi>
- Kcnn4: Kcnn4<em1(IMPC)Ccpcz>/Kcnn4<em1(IMPC)Ccpcz>
- Kif16b: Kif16b<em1(IMPC)Ccpcz>/Kif16b<em1(IMPC)Ccpcz>
- Kiss1r: Kiss1r<tm1.1(KOMP)Vlcg>/Kiss1r<tm1.1(KOMP)Vlcg>
- Klhl6: Klhl6<em1(IMPC)Ccpcz>/Klhl6<em1(IMPC)Ccpcz>
- Klk11: Klk11<em1(IMPC)Ccpcz>/Klk11<em1(IMPC)Ccpcz>
- Klrb1: Klrb1<tm1b(EUCOMM)Wtsi>/Klrb1<tm1b(EUCOMM)Wtsi>
- Knstrn: Knstrn<tm1b(KOMP)Wtsi>/Knstrn<tm1b(KOMP)Wtsi>
- Krt1: Krt1<em1(IMPC)Ccpcz>/Krt1<em1(IMPC)Ccpcz>
- Krt26: Krt26<em1(IMPC)Kmpc>/Krt26<em1(IMPC)Kmpc>
- Krt27: Krt27<em1(IMPC)Ccpcz>/Krt27<em1(IMPC)Ccpcz>
- Krt28: Krt28<em1(IMPC)Ccpcz>/Krt28<em1(IMPC)Ccpcz>
- Krt32: Krt32<em1(IMPC)Kmpc>/Krt32<em1(IMPC)Kmpc>
- Krt35: Krt35<em1(IMPC)Kmpc>/Krt35<em1(IMPC)Kmpc>
- Larp1: Larp1<em1(IMPC)Mbp>/Larp1<+>
- Larp6: Larp6<em1(IMPC)Tcp>/Larp6<em1(IMPC)Tcp>
- Lhfpl1: Lhfpl1<tm1.1(NCOM)Mfgc>/Y
- Lhfpl2: Lhfpl2<vgim>/Lhfpl2<vgim> PMID:26964900
- Lhx5: Lhx5<em1(IMPC)Ccpcz>/Lhx5<+>
- Lnpep (leucyl/cystinyl aminopeptidase): Lnpep<tm1b(KOMP)Wtsi>/Lnpep<tm1b(KOMP)Wtsi>
- Lsm8: Lsm8<em1(IMPC)Mbp>/Lsm8<+>
- Lzts2: Lzts2<tm1.1Zsu>/Lzts2<tm1.1Zsu> PMID:21949185
- Magt1: Magt1<em1(IMPC)Tcp>/Y
- Me2: Me2<tm1b(EUCOMM)Hmgu>/Me2<tm1b(EUCOMM)Hmgu>
- Meis3: Meis3<tm1b(EUCOMM)Hmgu>/Meis3<tm1b(EUCOMM)Hmgu>
- MGI:3641657: Gm10800<em1(IMPC)Mbp>/Gm10800<em1(IMPC)Mbp>
- Mical2: Mical2<em1(IMPC)Tcp>/Mical2<em1(IMPC)Tcp>
- Micu3: Micu3<em1(IMPC)Mbp>/Micu3<em1(IMPC)Mbp>
- Mmp2: Mmp2<em1(IMPC)Mbp>/Mmp2<em1(IMPC)Mbp>
- Mmp20: Mmp20<em1(IMPC)Ccpcz>/Mmp20<em1(IMPC)Ccpcz>
- Mogat2: Mogat2<em1(IMPC)Mbp>/Mogat2<em1(IMPC)Mbp>
- Mrgprb2: Mrgprb2<em1(IMPC)Tcp>/Mrgprb2<em1(IMPC)Tcp>
- Msto1: Msto1<em1(IMPC)Tcp>/Msto1<+>
- Mtmr11: Mtmr11<em1(IMPC)Tcp>/Mtmr11<em1(IMPC)Tcp>
- Naa10: Naa10<em1(IMPC)Mbp>/Y
- Nfe2l2: Nfe2l2<em1(IMPC)Ccpcz>/Nfe2l2<em1(IMPC)Ccpcz>
- Nhlh2: Nhlh2<tm1Irk>/Nhlh2<tm1Irk> PMID:9090387; Nhlh2<tm1b(KOMP)Mbp>/Nhlh2<tm1b(KOMP)Mbp>
- Nobox (NOBOX oogenesis homeobox): Nobox<tm1.1(KOMP)Vlcg>/Nobox<tm1.1(KOMP)Vlcg>
- Nucb1: Nucb1<em1(IMPC)Mbp>/Nucb1<em1(IMPC)Mbp>
- Nuggc: Nuggc<em1(IMPC)Ccpcz>/Nuggc<em1(IMPC)Ccpcz>
- Nwd2: Nwd2<em1(IMPC)Ccpcz>/Nwd2<em1(IMPC)Ccpcz>
- Obp2b (odorant binding protein 2B): Obp2b<em1(IMPC)Kmpc>/Obp2b<em1(IMPC)Kmpc>
- Oscp1: Oscp1<tm1b(EUCOMM)Hmgu>/Oscp1<tm1b(EUCOMM)Hmgu>
- Pacs1 (phosphofurin acidic cluster sorting protein 1): Pacs1<em1(IMPC)Hmgu>/Pacs1<+>
- Parp1: Parp1<em1(IMPC)Ccpcz>/Parp1<em1(IMPC)Ccpcz>
- Pdcd6ip: Pdcd6ip<em1(IMPC)Mbp>/Pdcd6ip<em1(IMPC)Mbp>
- Pdgfc: Pdgfc<tm1b(EUCOMM)Hmgu>/Pdgfc<+>
- Pdgfrb: Pdgfrb<tm1b(EUCOMM)Hmgu>/Pdgfrb<+>
- Pebp1: Pebp1<em1(IMPC)Tcp>/Pebp1<em1(IMPC)Tcp>
- Pfkm: Pfkm<em1(IMPC)Mbp>/Pfkm<+>
- Phactr1: Phactr1<em1(IMPC)Mbp>/Phactr1<em1(IMPC)Mbp>
- Phrf1: Phrf1<em1(IMPC)Tcp>/Phrf1<em1(IMPC)Tcp>
- Plag1: Plag1<tm1Wjmv>/Plag1<tm1Wjmv> PMID:15606491
- Plppr5 (phospholipid phosphatase related 5): Plppr5<em1(IMPC)Ccpcz>/Plppr5<em1(IMPC)Ccpcz>
- Ppfibp2: Ppfibp2<em1(IMPC)Tcp>/Ppfibp2<em1(IMPC)Tcp>
- Pramel1: Pramel1<em1(IMPC)Tcp>/Pramel1<em1(IMPC)Tcp>
- Pramel12: Pramel12<em1(IMPC)Mbp>/Pramel12<em1(IMPC)Mbp>
- Prdm8: Prdm8<em1(IMPC)Wtsi>/Prdm8<+>
- Prl3c1: Prl3c1<tm1(KOMP)Vlcg>/Prl3c1<tm1(KOMP)Vlcg> PMID:28576872
- Proser2: Proser2<em1(IMPC)Ccpcz>/Proser2<em1(IMPC)Ccpcz>
- Prrg4: Prrg4<em1(IMPC)Mbp>/Prrg4<em1(IMPC)Mbp>
- Prss48 (serine protease 48): Prss48<em1(IMPC)Ccpcz>/Prss48<em1(IMPC)Ccpcz>
- Prss55: Prss55<em1(IMPC)Ccpcz>/Prss55<em1(IMPC)Ccpcz>
- Psap: Psap<tm1Suz>/Psap<tm1Suz> PMID:11105903
- Psen2: Psen2<em1(IMPC)Ccpcz>/Psen2<em1(IMPC)Ccpcz>
- Psma8 (proteasome subunit alpha 8): Psma8<em1(IMPC)Tcp>/Psma8<em1(IMPC)Tcp>
- Pstpip2: Pstpip2<em1(IMPC)Tcp>/Pstpip2<em1(IMPC)Tcp>
- Pttg1: Pttg1<tm1b(EUCOMM)Wtsi>/Pttg1<tm1b(EUCOMM)Wtsi>
- Ranbp17: Ranbp17<em1(IMPC)Tcp>/Ranbp17<em1(IMPC)Tcp>
- Rnd2: Rnd2<em1(IMPC)Mbp>/Rnd2<em1(IMPC)Mbp>
- Rpe: Rpe<em1(IMPC)Mbp>/Rpe<+>
- Rpl12: Rpl12<em1(IMPC)Mbp>/Rpl12<+>
- Rsbn1: Rsbn1<tm1b(EUCOMM)Wtsi>/Rsbn1<+>
- Sack1h: Fam83h<em1(IMPC)Ccpcz>/Fam83h<+>
- Serpinb3d: Serpinb3d<em1(IMPC)Tcp>/Serpinb3d<em1(IMPC)Tcp>
- Serpine2: Serpine2<tm1Dmn>/Serpine2<tm1Dmn> PMID:11248026
- Setd3 (SET domain containing 3): Setd3<tm1.1(NCOM)Mfgc>/Setd3<tm1.1(NCOM)Mfgc>
- Shisa6: Shisa6<em1(IMPC)Tcp>/Shisa6<em1(IMPC)Tcp>
- Slc10a1: Slc10a1<em1(IMPC)Mbp>/Slc10a1<em1(IMPC)Mbp>
- Slc25a18: Slc25a18<tm1b(KOMP)Wtsi>/Slc25a18<tm1b(KOMP)Wtsi>
- Slc29a3: Slc29a3<em1(IMPC)Mbp>/Slc29a3<em1(IMPC)Mbp>
- Slc2a5: Slc2a5<tm1b(EUCOMM)Wtsi>/Slc2a5<tm1b(EUCOMM)Wtsi>
- Snd1: Snd1<em1(IMPC)Tcp>/Snd1<+>
- Sox14: Sox14<em1(IMPC)Ccpcz>/Sox14<em1(IMPC)Ccpcz>
- Spred1 (sprouty protein with EVH-1 domain 1, related sequence): Spred1<em1(IMPC)Ccpcz>/Spred1<em1(IMPC)Ccpcz>
- Spx: Spx<em1(IMPC)Tcp>/Spx<em1(IMPC)Tcp>
- Ssu2 (ssu-2 homolog): Ssu2<em1(IMPC)Ccpcz>/Ssu2<em1(IMPC)Ccpcz>
- Stoml1: Stoml1<em1(IMPC)Tcp>/Stoml1<em1(IMPC)Tcp>
- Strip2: Strip2<em1(IMPC)Ccpcz>/Strip2<em1(IMPC)Ccpcz>
- Tas2r139: Tas2r139<em1(IMPC)Mbp>/Tas2r139<em1(IMPC)Mbp>
- Teddm1a: Teddm1a<em1(IMPC)Tcp>/Teddm1a<em1(IMPC)Tcp>
- Timm13 (translocase of inner mitochondrial membrane 13): Timm13<em1(IMPC)Tcp>/Timm13<+>
- Tmem175: Tmem175<tm1b(KOMP)Wtsi>/Tmem175<tm1b(KOMP)Wtsi>
- Tmem209 (transmembrane protein 209): Tmem209<em1(IMPC)Tcp>/Tmem209<+>
- Tmem248: Tmem248<tm1.1(KOMP)Vlcg>/Tmem248<tm1.1(KOMP)Vlcg>
- Tmem74: Tmem74<em1(IMPC)Tcp>/Tmem74<em1(IMPC)Tcp>
- Tmem86a (transmembrane protein 86A): Tmem86a<tm1b(KOMP)Mbp>/Tmem86a<tm1b(KOMP)Mbp>
- Tmem8b: Tmem8b<em1(IMPC)Tcp>/Tmem8b<em1(IMPC)Tcp>
- Tnfrsf11b: Tnfrsf11b<em1(IMPC)Mbp>/Tnfrsf11b<em1(IMPC)Mbp>
- Top2a: Top2a<em2(IMPC)Tcp>/Top2a<+>
- Trex1: Trex1<em1(IMPC)Ccpcz>/Trex1<+>
- Trim13: Trim13<em1(IMPC)Tcp>/Trim13<em1(IMPC)Tcp>
- Tspan15: Tspan15<em1(IMPC)Hmgu>/Tspan15<+>
- Txndc5: Txndc5<tm1.1(KOMP)Vlcg>/Txndc5<+>
- Tyk2: Tyk2<tm2b(EUCOMM)Hmgu>/Tyk2<tm2b(EUCOMM)Hmgu>
- Ubd: Ubd<tm1b(EUCOMM)Wtsi>/Ubd<tm1b(EUCOMM)Wtsi>
- Ube2n: Ube2n<em1(IMPC)Ccpcz>/Ube2n<+>
- Ube3a: Ube3a<em1(IMPC)Hmgu>/Ube3a<em1(IMPC)Hmgu>
- Ubl4b: Ubl4b<em1(IMPC)Ccpcz>/Ubl4b<em1(IMPC)Ccpcz>
- Ubtf: Ubtf<em1(IMPC)Mbp>/Ubtf<+>
- Ulk3: Ulk3<em2(IMPC)Tcp>/Ulk3<em2(IMPC)Tcp>
- Uqcrh: Uqcrh<tm1b(EUCOMM)Wtsi>/Uqcrh<+>
- Vamp4: Vamp4<em1(IMPC)Ccpcz>/Vamp4<em1(IMPC)Ccpcz>
- Vnn3: Vnn3<em1(IMPC)Ccpcz>/Vnn3<em1(IMPC)Ccpcz>
- Wrnip1: Wrnip1<tm1b(EUCOMM)Wtsi>/Wrnip1<tm1b(EUCOMM)Wtsi>
- Zfp236: Zfp236<em1(IMPC)Mbp>/Zfp236<+>
- Zfp469: Zfp469<em1(IMPC)Mbp>/Zfp469<em1(IMPC)Mbp>

Further genes annotated to more specific terms (117):
Adra1b, Aff4, Ahr, Aimp1, Akap9, Angpt2, Anxa13, Ar, Arb2a, Arx, Atp8b1, Atxn2, Bckdha, Bcl2l2, Bco2, Bhlha15, Bmal1, Btbd18, Ccdc157, Ccdc62, Cdkn1a, Cdkn1c, Cga, Chst8, Csnk1g2,
Cxcr2, Cyp19a1, Dlg1, Dmtf1, Dnaja1, Ebf2, Egr1, Emx2, Fbrsl1, Fgf10, Foxp3, Fshr, Gal, Gata4, Ggt1, Ghr, Gnrh1, Gnrhr, Golph3, Gprc6a, Grtp1, Herc6, Hmga2, Hook2, Hoxa10,
Hsd17b3, Ids, Kctd13, Kiss1, Kmt2e, Lactb2, Lamc1, Lasp1, Lbr, Ldb3, Lep, Lepr, Lhb, Lhcgr, Lhx3, Mark2, Mboat7, Mvk, Myoz1, Neurl4, Nkx3-1, Nr5a2, Pax2, Pdcd7, Pdxdc1,
Plau, Prl, Prlr, Ptch1, Pth2, Rarg, Rbm10, repro19, repro28, repro30, repro31, repro33, repro36, repro46, repro47, repro48, repro49, repro50, repro51, repro52, repro53, repro54, Rln1, Rnf212, Safb,
Six6, Slc72a1, Sorl1, Srd5a2, Stag1, Star, Stx2, Sult1e1, Tusc2, Tyr, Upk1a, us, Vgf, Vip, Wdr62, Whrn, Zfp746
